Organism: Homo sapiens
Source: miEAA, NPInter mature

microRNAs (37):
hsa-miR-106b-3p, hsa-miR-129-2-3p, hsa-miR-136-3p, hsa-miR-153-3p, hsa-miR-183-3p, hsa-miR-186-3p, hsa-miR-190a-5p, hsa-miR-190b-5p, hsa-miR-1910-5p, hsa-miR-202-3p, hsa-miR-205-3p, hsa-miR-205-5p, hsa-miR-218-1-3p, hsa-miR-3074-3p, hsa-miR-3180-3p, hsa-miR-3196, hsa-miR-34b-3p, hsa-miR-369-3p, hsa-miR-373-3p, hsa-miR-4307, hsa-miR-433-3p, hsa-miR-4458, hsa-miR-448, hsa-miR-449c-3p, hsa-miR-4500,
hsa-miR-450b-3p, hsa-miR-493-3p, hsa-miR-507, hsa-miR-557, hsa-miR-561-3p, hsa-miR-567, hsa-miR-610, hsa-miR-616-3p, hsa-miR-659-3p, hsa-miR-876-5p, hsa-miR-940, hsa-miR-98-5p

microRNA set: ASAP1
